Organism: Homo sapiens
Source: miEAA, miRBase Seed family mature

microRNAs (1):
hsa-miR-637

microRNA set: CUGGGGG
